Disease: CLOVES syndrome
Species: Homo sapiens
Database: Rat Genome Database disease ontology annotations
Description: A syndrome that is characterized by congenital lipomatous overgrowth, progressive, complex and mixed truncal vascular malformation, and epidermal nevi that has material basis in somatic mosaicism for postzygotic activating mutations in the PIK3CA gene on chromosome 3q26.
Identifier: DOID:0080351
Synonyms: Clove Syndrome; congenital lipomatous overgrowth, vascular malformations, and epidermal nevi; Congenital Lipomatous Overgrowth, Vascular Malformations, Epidermal Nevi, and Skeletal-Spinal Abnormalities
Parent terms: is a syndrome; is a lipoma; is a Nevus; is a Vascular Malformations; is a Musculoskeletal Abnormalities
Evidence codes: EXP inferred from experiment; IAGP association of genotype and phenotype; ISS sequence or structural similarity

Genes annotated directly (3):
- PIK3R1 (phosphoinositide-3-kinase regulatory subunit 1): IAGP from ClinVar
- PIK3CA (phosphatidylinositol-4,5-bisphosphate 3-kinase catalytic subunit alpha): EXP from CTD; IAGP from OMIM; IAGP from ClinVar PMID:15016963; 9 more
- GNA11 (G protein subunit alpha 11): IAGP from ClinVar PMID:25741868
